Organism: Mus musculus
Source: Gene Ontology annotations
Aspect: molecular function
Evidence codes: IEA electronic annotation

Genes annotated directly (1):
- Fasn (fatty acid synthase): enables, IEA

GO term: phosphopantetheine binding
Binding to phosphopantetheine, the vitamin pantetheine 4'-(dihydrogen phosphate).
Identifier: GO:0031177
Parent terms: is a vitamin binding; is a anion binding; is a modified amino acid binding; is a sulfur compound binding
